synaptonemal complex assembly
Caenorhabditis elegans, Gene Ontology annotations

The cell cycle process in which the synaptonemal complex is formed. This is a structure that holds paired chromosomes together during prophase I of meiosis and that promotes genetic recombination.

Identifier: GO:0007130
Synonyms: synaptonemal complex formation
Parent terms: is a cellular component assembly; is a chromosome organization involved in meiotic cell cycle; is a synaptonemal complex organization; part of homologous chromosome pairing at meiosis
Aspect: biological process
Evidence codes: IDA direct assay; IMP mutant phenotype; TAS traceable author statement

Genes annotated directly (5):
- him-3 (HORMA domain-containing protein): involved in, IMP PMID:10485848
- syp-2 (Biogenesis of lysosome-related organelles complex 1 subunit 1): involved in, IMP PMID:12967565
- syp-3 (Synaptonemal complex protein 3): involved in, IMP PMID:17565948
- rec-8 (Meiotic recombination protein rec-8): involved in, IDA PMID:11390355
- scc-1 (Sister chromatid cohesion protein 1): involved in, TAS PMID:11390355
